Organism: Homo sapiens
Source: Gene Ontology annotations
Aspect: molecular function
Evidence codes: IBA biological aspect of ancestor; IDA direct assay; IEA electronic annotation; IMP mutant phenotype; IPI physical interaction; ISS sequence or structural similarity

Genes annotated directly (4):
- CD36 (CD36 molecule (CD36 blood group)): enables, IDA (directly positively regulates protein tyrosine phosphatase activity) PMID:9245797; ISS
- CD47 (CD47 molecule): enables, IPI with THBS1 PMID:15700281; IDA PMID:8550562; IEA; IBA
- F2 (coagulation factor II, thrombin): enables, IDA PMID:2435757
- SDC4 (syndecan 4): enables, IMP PMID:17879962; IBA

GO term: thrombospondin receptor activity
Combining with thrombospondin and transmitting the signal to initiate a change in cell activity.
Identifier: GO:0070053
Parent terms: is a signaling receptor activity
